# DeSanto-Shinawi syndrome

Organism: Mus musculus
Source: Alliance of Genome Resources disease annotations
Evidence codes: IEA electronic annotation

A syndrome that is characterized by global developmental delay apparent in infancy or early childhood and associated with characteristic dysmorphic facial features, such as broad forehead, depressed nasal bridge with bulbous nasal tip, and deep-set eyes and that has material basis in heterozygous mutation in the WAC gene on chromosome 10p11 or deletion at chromosome 10p12-p11.

Associated genes (1):
- Wac (WW domain containing adaptor with coiled-coil): implicated via orthology, IEA based on WAC (Hsa), wcy (Dme)

Identifier: DOID:0081126
Synonyms: DESANTO-SHINAWI SYNDROME DUE TO WAC POINT MUTATION; DESSH; developmental delay, behavioral abnormalities, facial dysmorphism, and ocular abnormalities; Facial dysmorphism-developmental delay-behavioral abnormalities syndrome due to 10p11.21p12.31 microdeletion; Facial dysmorphism-developmental delay-behavioral abnormalities syndrome due to WAC point mutation; WAC-RELATED CONDITION
Parent terms: is a autosomal dominant disease; is a syndrome; is a Muscle Hypotonia; is a Developmental Disabilities; is a Eye Abnormalities; is a Craniofacial Abnormalities
